Disease: acromesomelic dysplasia, Grebe type
Species: Xenopus laevis
Database: Alliance of Genome Resources disease annotations
Description: An acromesomelic dysplasia that has material basis in homozygous or compound heterozygous mutation in the CDMP1 gene on chromosome 20q11.
Identifier: DOID:0080052
Synonyms: acromesomelic dysplasia 2A; AMD2A; AMDG; Brazilian achondrogenesis; chondrodysplasia, Grebe type; Grebe chondrodysplasia
Parent terms: is a autosomal recessive disease; is a acromesomelic dysplasia; is a Musculoskeletal Abnormalities
Evidence codes: IEA electronic annotation

Associated genes (2):
- gdf5.L (growth differentiation factor 5 L homeolog): implicated via orthology, IEA based on GDF5 (Hsa)
- gdf5.S (growth differentiation factor 5 S homeolog): implicated via orthology, IEA based on GDF5 (Hsa)
